microRNA set: SUPT16H
Species: Homo sapiens
Database: miEAA, NPInter mature

microRNAs (57):
hsa-miR-1248, hsa-miR-1253, hsa-miR-1270, hsa-miR-1271-5p, hsa-miR-1293, hsa-miR-1303, hsa-miR-147b-3p, hsa-miR-149-3p, hsa-miR-16-2-3p, hsa-miR-186-3p, hsa-miR-1915-3p, hsa-miR-195-3p, hsa-miR-2114-3p, hsa-miR-24-2-5p, hsa-miR-25-3p, hsa-miR-298, hsa-miR-299-3p, hsa-miR-3162-5p, hsa-miR-3180-3p, hsa-miR-338-3p, hsa-miR-339-5p, hsa-miR-34a-3p, hsa-miR-361-3p, hsa-miR-371a-3p, hsa-miR-409-3p,
hsa-miR-4287, hsa-miR-431-3p, hsa-miR-432-3p, hsa-miR-449a, hsa-miR-449b-3p, hsa-miR-483-3p, hsa-miR-485-3p, hsa-miR-488-3p, hsa-miR-493-3p, hsa-miR-494-3p, hsa-miR-496, hsa-miR-513a-3p, hsa-miR-513c-5p, hsa-miR-518a-3p, hsa-miR-527, hsa-miR-541-3p, hsa-miR-542-3p, hsa-miR-573, hsa-miR-576-3p, hsa-miR-577, hsa-miR-584-5p, hsa-miR-589-3p, hsa-miR-615-3p, hsa-miR-623, hsa-miR-630,
hsa-miR-654-3p, hsa-miR-767-3p, hsa-miR-769-3p, hsa-miR-877-3p, hsa-miR-892b, hsa-miR-942-5p, hsa-miR-96-3p
